# Methylmalonic Aciduria

Organism: Homo sapiens
Source: Harmonizome dataset DisGeNET Gene-Disease Associations
Set type: disease
Association: gene-disease associations curated from genetic association studies
Measurement: genetic association by data aggregation from genome-wide association and other genetic association studies

Genes (35):
ABCD4, ABHD12, ACSF3, ALDH6A1, CAVIN1, CD320, CENPT, CRABP2, CYCS, GPD2, HCFC1, KCTD10, LMBRD1, MAN2B1, MCEE, MMAA, MMAB, MMACHC, MMADHC, MMD, MMUT, MTHFR, MTR, MVK, PRDX1,
SEPTIN11, SEPTIN2, SOD2, SPR, SUCLA2, SUCLG1, SUCLG2, TBX1, TCN2, THAP11

Link: https://www.disgenet.org/browser/0/1/0/C1848552
